SP in subgenual (subcallosal) cingulate cortex
Homo sapiens, Harmonizome dataset Allen Brain Atlas Prenatal Human Brain Tissue Gene Expression Profiles

Set type: tissue
Association: gene-tissue associations by differential expression of gene across tissues
Measurement: gene expression by microarray

High expression (1308):
CLRN2, TBX21, ANKRD34A, PSMD14, NUCB1, MACROD2, C7orf25, OR2A4, SATB1, CYP26A1, CTTNBP2, CARD10, TEX10, HTR1A, HTR2B, YPEL2, ACTL8, HCRTR2, STX7, SOHLH2, BLK, OR8D1, TMEM63C, SACK1B, POLR3GL,
TOX, NR1H4, CNIH3, FLT4, ADGRE3, BICDL2, TCL1B, GARNL3, SOWAHB, MCTS1, CHPT1, LACTBL1, ZNF138, INPP1, ARG1, CCR2, RPS12, CLEC9A, SH3GL2, CALCOCO1, SPATA3, FAM184A, SEL1L2, ARHGAP44, FAM201B,
MED13L, EIF5, QDPR, HAND2, PPP1R27, OPHN1, PBX1, FREY1, ABTB1, DHRS9, SLC22A12, NMNAT3, CFAP46, LOC441601, PRSS54, GRIP1, HDIP1, LSP1, ZUP1, LOC100507530, PDE8B, KRTAP3-2, PLA2G2A, CDRT4, MARCHF3,
QNG1, RIOX1, CLINT1, TM4SF1, MIR137HG, GNPTAB, HIVEP1, CSRNP2, DNM1P46, ST7-AS1, TSPAN5, DIMT1, GPER1, ABI3BP, KRT23, IRF2BP2, POSTN, ITPK1, PIK3IP1, PTGS2, GADL1, SMIM11, RSAD1, LYSMD2, NRCAM,
RNPS1, CHML, GLCE, GOLGA5, PCDHB1, SMARCA2, BICRAL, LSMEM1, VN1R10P, FMNL2, NCAPG, RNF187, SAYSD1, PDCD2L, ZCCHC7, HSPA12A, MIR100HG, SETD6, GTF2B, GRAMD2A, AK9, BGN, G6PC3, ITM2A, SLC25A28,
TRMT9B, DSEL, AKR1C4, RAD51AP2, EIF1B, NUP42, KRTAP3-1, CLDN14, ZNF784, SLC25A27, COMMD2, ARHGEF28, FBXO25, ZNF45, TMEM178A, WASF1, ZNF19, ELMO1, OR5A1, OXSM, PPP2R1B, DCD, FOXI3, BTN3A1, TRIM36,
PKIG, HDAC2, SPRY2, ULK4, SEMA3C, KCNG1, UBE2D1, FLJ11292, WAC, AGL, KCNJ14, ITGB3, ARL3, ZNF684, BRINP2, EGFEM1P, CELF5, WHRN, CD1D, ING4, NGF, ZNF285, INTS15, ZNF740, ST6GALNAC3,
PLIN4, HRH2, AOC2, ACTA1, PPP2R2B, GRIK2, TIMCCP1, SFXN4, TRIB1, RPL36AL, RS1, GRK3, ZBED2, LILRA6, CCDC69, MYO18A, CDH10, CIDEA, JPX, ADGRB3, PDE1A, DKFZP586I1420, LCN15, LMO3, TMEM198B,
NLGN1, RTCA, ASGR1, RPAIN, ADAMTS14, WAC-AS1, CDK17, LRRC8D, C1orf74, CSGALNACT1, RLN3, UCP3, ZP2, LYPLA2, RXFP3, RBPJ, USP25, LOC554174, RGS7, MBD5, LOC729887, ALKBH3, LINC02870, ARGLU1, OR4K1,
OSBPL3, NAA60, KCNMB4, SEC24D, CPVL, CISH, KAZN, SLC5A5, GDI2, ZBTB49, ZFPM2, PCDHGA5, IL27RA, TLE4, PTMA, ZNF222, SIMC1, PFN3, MGAT4C, PRICKLE3, GPR37, OR8G1, CYP7A1, ZMAT2, SLC22A25,
FMC1, CFAP97D1, CLVS1, SPOP, ZFP69B, BCL11B, TAF12, TTC23L, NFKBIA, DAP, FABP6, CNTNAP2, ZBED4, MIR4453HG, WIF1, DBH, LOC100131289, NPR3, TUBA1B, OR4D5, ZNF69, MLIP, GLRB, TNIK, MAB21L3,
USP24, ZNF407, ZNF57, NHLH2, LZTS1, PSME3IP1, MANBA, MRNIP, GTPBP8, IPCEF1, NDUFAF5, LOC100130815, STX17-AS1, DNAAF9, LOC729603, CD200, KCTD1, C1QL3, FGF18, CYP4Z2P, PRKACB, UTP4, UIMC1, ZNF532, KLK11,
IZUMO1R, JAKMIP2, EDN2, LOC100132147, FOSL2, CSRNP3, SNX7, TOP1, TANK, SLC35G1, ABCG1, APOBEC2, CNOT2, YWHAE, FERRY3, TOP1P1, GTPBP10, BTN2A1, LMO7, PADI6, ANKRD13B, GAREM1, ZNF324, SEPTIN7P2, SUPT20HL1,
PAK1IP1, KCNN2, EPB41L4A-AS1, HS3ST4, SMURF2, XDH, COPG2, ORMDL1, EOLA1, PALS2, TGS1, LEKR1, GLRA2, BASP1-AS1, LINC00896, FAM110B, ZBTB5, HS3ST3B1, NANOG, SELE, DHX29, FNIP2, KLK4, SNORD22, GRK1,
GPM6A, BTBD10, KCTD12, GRIA2, RPS4X, PPP4R1L, TIGD3, SFRP5, FBXW7, BECN1, SLC10A2, MIDEAS, FOXR2, VMP1, NCOA5, DUSP4, LINC00442, ZG16, REDIC1, TBC1D31, CCDC59, PSMG2, DLG2, SOX4, PRICKLE2,
TTLL8, TINAG, VNN1, TXNDC2, KHDRBS3, ICOS, IFRD1, USP6NL, FAM218A, C1orf185, DAAM1, FRMD8, ANAPC15, TMEM192, LOC400590, EFNA3, C1orf52, PCDHGB5, FER1L4, ASNSD1, ALG6, RAB30, DGCR8, ZBTB35, RPL4,
ZFP37, RAP2B, MAGEE2, ARIH1, LYRM1, EXTL1, SPATA31G1, STT3B, GSPT2, LINC02873, SYCP3, ANKRA2, SLITRK1, BEND5, COLCA1, MESTIT1, TGM6, SLIT3, LOC340085, SIPA1L1, KCNAB1, INO80B, ART4, AKR1C1, AFTPH,
TOR1B, PYY, ZNRF2, PPP2R3C, ANO4, ITGA10, PCF11, URGCP, NRBP1, CRYM, GNG7, TBCEL, PEX1, CIART, TRMT10C, PIP5K1A, PPIAL4A, SCD5, TMEM74, GPR82, SPATA31E1, DNAJB5, OR56B1, PMPCB, EFR3A,
NCBP2AS2, OR5T3, SNRK, FABP1, IGHG4, DSCAML1, CHAC2, NCKIPSD, SAFB2, CDC40, UGCG, GGT6, FGF10, RAB2A, ARID4A, TMEM69, HECTD2, LAGE3, STAU2, TRPC5OS, PGLYRP4, EEF1B2, ROBO1, SEPTIN7, SPRY3,
NKIRAS2, ATP6V1G2, OR6Y1, LGALS8-AS1, BATF2, SERPINA4, ECHDC1, EPOR, LIPE, IFT54, CPLANE1, SIGLEC9, SVOPL, SFTPB, EZHIP, SSR2, PPP3R1, RASSF1, PART1, SCNN1G, NPY5R, LOC388692, SLC35A5, OR10Q1, EPC1,
LOC285074, CATSPER4, MED19, ROGDI, SETD4, CCDC91, SUB1, ZNF251, ASB8, XXYLT1, ARAP1, TATDN3, APOC3, LOC100132240, RABEPK, RPL5, EFNA5, GUCY1A2, GRPEL1, KCNK1, MAP10, CYTIP, TBR1, ABRACL, SLC1A6,
ARHGEF33, STX12, CELF6, MRPL49, ITLN2, RDH14, SP4, EEF1A1P12, HACD2, SPATA19, FAM117B, NRG3, APLP1, RCAN1, ZNF697, CD244, ARCN1, BCAR4, SV2A, ALKBH7, SLC29A3, XKR8, ZNF385D, NR2C2AP, HYMAI,
CMSS1, NDUFA10, ADAT2, GRP, FLJ32742, SEMA6B, DUSP9, GPR19, SUPV3L1, KLHDC2, DRC12, MAK16, SNAP25, UGT1A9, CCDC126, AGXT, SEPTIN4, FAM135B, PHOSPHO2, F2RL3, LOC100129852, MAGI2, GP6, BEX1, PNMT,
CCN3, FAM78A, BBS9, PPP1R21, GPR22, EPHA5-AS1, SLC16A8, DLGAP1, ATMIN, PDPK1, YPEL5, ADAMTSL1, MTERF4, TBL2, WASL, PPM1L, SIAH3, GRIK5, SLC18B1, FOXD2-AS1, RYBP, IRAG1-AS1, IPO4, MAPDA, PARD6G-AS1,
PTPRO, LIPJ, TYW2, ALDH1A1, EVI5L, COL12A1, ZNF391, ZFYVE19, RPL10, MROH2A, ANAPC1P1, RBM4B, TBC1D30, VTA1, CSTF3, GNG8, PFKFB1, ANKRD49, MPHOSPH10, SNHG15, SIRT4, NFYA, PFDN2, SLC12A3, ZDHHC18,
ARMC5, BRDT, LIN28A, ZC3H10, RAB11FIP3, FOXA3, CSNK1A1, MTERF1, HDHD3, FRG1, EGFL7, COQ10A, ZNF746, ERCC5, DPPA3P2, RPS3A, ARMCX5, TTC39C, CA9, MBOAT7, METTL6, LRRC37B, UTS2, LNP1, LRIT1,
DHX57, PRICKLE1, ZNF546, PRM1, CPPED1, ZNF112, SIK2, MED10, TEX2, PHB2, BIVM, OR10K2, DNM1P35, TNNT3, NIPSNAP1, CLSTN2, CFAP100, HCG18, GPR143, KAT6B, TRIM33, HES2, TUBE1, LOC283861, PMS2,
PIN4, ANO10, CHMP5, DKK1, STRADB, CYP4A11, ZNF148, BFAR, CEP15, FAM220A, CEP57, COMMD3, HEXD, UFC1, GFM2, SS18L2, NTRK3, KIF27, TAF11, MYCL, LPIN2, IGSF3, C8orf34, HLA-DOA, IKZF2,
ZNF507, IFT22, POLG2, VASH2, MYH8, TECPR2, ZNF281, HINFP, NR4A2, SOX15, TMEM31, SNRNP27, RBPJP6, GTF2H5, KLHL34, FSAF1, AIM2, RGMA, TMEM70, AMER2, VLDLR, TPRX1, ABCB8, TSEN15, PPFIA4,
LARS1, LOC283788, ZNF439, DRD3, ALKAL1, PAGE1, SERF1A, GNL3, MORN3, OR13C4, SETMAR, LRRC4, ADD1, C11orf71, ART5, MIF4GD, CFAP184, ATRNL1, EIF2A, VSNL1, POLB, CD8A, SLC22A5, FBXO4, CSNK1A1P1,
CLMP, AKAP10, TMEFF1, OR8U1, TEKT3, PDP1, IL36R, KCNF1, KMT5B, AURKC, GAS7, ATXN7L3B, ZNF833P, CEL, TECTA, ANKMY2, DAZAP2, PCAT4, DANCR, ANKRD45, NFKBIL1, EPS15, ABCD2, KIT, GSTA4,
GUCA1B, ABCG4, NAF1, SNX29P2, PCDH1, INTS2, PCID2, NOAZFP, ARHGAP5-AS1, LSM11, ZNF821, COX6A1, TSSK6, SMARCAD1, ITSN2, KARS1, RAB39B, TRIL, ZNF793, CNTNAP3P2, FRAT2, TIGD7, DSC1, OR52N4, MRRF,
EN2, OBSCN-AS1, PHYHIPL, MTUS1, NRXN1, FCHO2, PITHD1, ZNF239, STARD5, ERP44, C1orf220, CNTNAP3, ZNF780A, SPHKAP, OR4C11, RAD54L2, SLU7, ZNF134, ABCC3, CCSAP, OR6V1, PRAP1, CENPVL1, TAB3, GORASP2,
GRM5, PLCB1, EXOSC9, SRSF3, NFX1, COL25A1, KIAA0753, IL26, EPRS1, OR1N1, SPRR2D, CABYR, LDB1, MEX3B, CYP17A1, OR2L3, CNPY1, CRYBA4, DOCK4, GALR2, EPN2, IGFBP3, SLC2A14, RAB11FIP2, YY1AP1,
ADAR, KLHDC3, CCDC127, CES1, CNTNAP4, MPHOSPH6, RWDD2A, TTC1, KCNJ4, RBP1, COX7A2L, ARMH3, ZNF641, SMDT1, ARHGDIG, TUT7, ST7, ELAVL4, CCDC169, BCLAF1, MEF2C, RASSF3, EFNA2, EI24, IGSF23,
LPIN1, YAE1, DYNLT2, ZNF770, BUD31, LCN6, CDH6, KRT16P2, VPS29, SNX19, SPAG7, MRPL40, ORC5, NRSN1, ZNF692, MKRN1, ELK1, TRIM31, SLC26A1, CSF1, GOSR2, SECISBP2L, ZNF34, GPATCH11, SMIM20,
EAPP, CCDC171, TMX2, TERF2, ZNF41, KAT14, SLC26A8, TMPRSS13, MLLT11, HMGCLL1, YWHAG, PPP1R11, CYP2U1, AZU1, HAS3, MIR124-1HG, ARSK, GTF2H1, CCNT1, XRN1, PDXDC1, DSG1, VRK1, GDF9, SLC25A26,
CDIPT, FBXO21, TTC33, SLC13A1, PI4KAP2, ZNF883, LINS1, EXO5, ZNF345, NUDCD1, LOC284600, COL15A1, OR4A15, VLDLR-AS1, LOC100132304, SLC17A3, NFXL1, SPRR2A, MIOS, PMS2P4, TAF1L, FRMD3, RAB26, ZFC3H1, GNL2,
STIM2, GJA3, MED6, MARK3, METTL9, MGC16142, PKD2L2, CAMLG, LYSMD1, IQSEC3P3, TEX13B, CRBN, OPCML, TWF1, CRELD1, LINC00315, IMPDH1, PDE6G, MYT1L, REPS1, SLC35E4, PABIR1, LINC01556, LYZL1, WNT2,
C19orf25, NCOA4, GSDME, LRP1B, ICAM4, TACR1, CARTPT, C14orf93, HBEGF, ZFR, MAPKBP1, PA2G4, ATP2C2, KLHL32, PUS3, TMEM51-AS1, TSHZ3, HAP1, SUSD1, RRAS2, HSF2, NSUN6, ZNF501, IRF2BP1, GRIN2B,
TSC22D1, CLDN1, RPL13P5, COQ2, RORB, ZNF655, STX1B, PLRG1, PCDHB10, TXN2, FAM13C, TAT, CENPT, FANCE, LINC00526, INIP, SUFU, MGC12916, C10orf71, ATP1A4, RMND1, DDX3Y, AMELY, TTC21A, TPT1,
THAP1, ACKR4, VNN2, GABPB1-IT1, SOCS2, CASR, MCM3AP-AS1, LDAF1, KRABD4, ZSCAN26, TMEM59, ACVR2A, PRR15, ZNF350, PM20D2, BLTP3B, CA4, NOL8, RAB2B, ZNF432, CYP3A43, NMD3, GALNT14, KCNV1, SBDSP1,
TMEM80, TOPORS, RARS1, SLC7A5P2, DNAJC8, CREBRF, RNF41, CSPG4P2Y, ZNF425, KIN, MED12, VMA22, PSMA5, TAS2R7, RTF2, NRAP, ZNF354B, TM2D3, MYF6, TSG101, PPIL6, TASP1, TXNL4B, SRD5A3, PP12613,
MAIP1, SLC17A8, PPP1R12A, SLC25A38, FXYD1, SCAMP1, WLS, LRRTM4, NOVA1, SCAF4, TNS2, PDPR, FAM221A, OR5K4, NRBF2, FCRL1, GALE, ZBTB17, PRR3, MRPS18C, QTMAN, NHLRC1, RUFY2, KRT38, CERS6,
BIN3-IT1, DPF3, NAPB, DNAH5, LINC01140, GABARAPL1, MIXL1, CAPN14, SGCZ, UVRAG, PPP1R8, POLR2J2, FAXC, ARMC1, AKR1C3, SBK1, GLCCI1, TXNIP, COX19, TSPAN2, LOC387820, LINC00474, HECTD1, LINC00574, CERS5,
MRFAP1L1, CELF1, ZNF44, MBIP, ZSWIM7, KCNJ6, GLIPR1L2, PLA2G2E, CDC5L, TFAM, PLCL2, PRDM4, SPOCK1, CLDN23, ATP6V1D, EID3, PPME1, CCDC32, HSBP1L1, COLEC12, FAM193A, STATH, RAET1K, EIF4A2, KHDC3L,
ABCA10, C5orf24, LRP11, ARL8A, ZNF667, CACNB4, PECR, RTF1, PRPSAP2, TRIM51, PMS2P3, HVCN1, KDM7A-DT, ZNF14, LINC00545, GOLGA8EP, INTS10, NPY6RP, BID, GNG2, SBF2, LIMD2, ADNP, ASTE1, SARDH,
TEX11, CYLC2, TPTEP1, SMYD5, LCOR, CDH1, NSMAF, SLC35F2, ART3, GOLM2, DNTTIP2, TARBP1, FIP1L1, LNX1, MAFB, NNT, SGIP1, CLCA1, RTP3, ATP6V1E1, PFN1P2, FLJ25758, NCOR1, AREG, ATF6B,
GTF2E2, BRIX1, SLC71A1, LGALS9B, SERPINB13, OSBPL8, NFIA, DYNC2LI1, MMP21, GGTLC1, ADCY1, TUBD1, LDB2, LOC283683, CASC2, TAF6, SCN3A, ZNF551, USF1, PRKACA, MLF2, KLF11, C18ORF21, ACBD4, HLTF,
IQCB1, STXBP2, LYPLA2P1, ALDH3B2, PTGES2, ATP6V1F, KRTAP12-4, TNFRSF13C, CACNA1I, CWC15, RNF38, PTBP3, GLYCTK, OR1F1, PAXIP1-DT, LINC02880, PDE12, OR2Z1, RPS16, ZMYND11, SLC9B2, NAV2, PTPRD, FKBP7, TRIM6,
PCDHGA8, STAG3L2, C2CD2L, HBG2, UST, KRTAP12-3, CCDC112, SEPHS2, OGDH, TAS2R19, MAPK6, MOB2, PSTPIP2, ADRA1B, ZNF493, KRT34, BTBD16, PUM3, BAG1, SDHAF1, CACNA1S, NAA25, GRM4, AKAP3, MAPK8,
OR52N5, INTS12, LINC01011, DNAJC5B, UQCRC2, OSGEPL1, AP4M1, NDST1, ETHE1, ADPRM, OR1A2, NET1, KRTAP9-3, KLHL5, SIRPG, SMAP1, HMGB1, DDX56, MFAP3, PNISR, EIF5A, PLK2, TNFSF8, NAPA, PIGY,
ANGPTL5, LRFN2, CSMD3, SDHAF2, LOC100133211, PCGF1, CACNA1E, SLC25A12

Low expression (306):
RXRA CCL2 SLC2A10 MARVELD3 ATP7B SASH1 PPY SLC12A4 LDLR PSRC1 RIOX2 LOC100132319 NXNL1 SEMG2 EEF2K EPHA4 KCNG3 HLA-DOB ZNF805 LOC100289290 AUNIP GAL FKBP10 KRTAP6-1 INHBC
CNN2 TYW3 PHLPP1 THNSL2 CHST5 NR2F2 VTN RUSC1-AS1 CKAP2L SGO1 ATP10D ASL TAGLN2 IFIT2 LOC100131943 SLC27A6 USP41P HAGLR FBXO17 LOC729739 KHDC1L MXD3 DEPDC1 OR1S2 ESYT1
TMEM38B FZD8 FAM167A BMP10 PABPC5 CRYAA SELPLG HAMP PREX1 SPRR3 MICA SMARCD2 MALL NDRG4 KRTAP10-11 LMO1 NR4A1 CD63 TBC1D29P LOC100128164 TNS1 CHRD TAPBP HTT TMTC1
SLC38A10 ELOVL2 LRRC26 LRATD1 HTR2A ICMT NUAK2 XYLB TNFSF12 PPP1R3D COPS6 TEDAR GUCY2GP MSH5 RAPGEF3 DSCR10 LURAP1L CIMIP7 SUGCT AEN HOXD9 LENG8 VGF BMP7 FOXD4
FAM181A CDC14A NXNL2 SLC22A10 ELK4 NPSR1 NHERF2 OR14C36 KL KRT3 PBOV1 GJA4 FBN2 POMC CADM2 NUDT16 CLC MMP9 GGT3P RHBDF1 MED7 ASF1B TFCP2 EPHB3 WIPI1
GRIP2 KRTAP6-3 FOS PAX8 PGAM2 LIMK2 AGTRAP PRRT1 MRPL37 APOA4 SAMD11 WARS2 SCX FHIT ORAI1 CRYZ RAB27A LRBA SZRD1 USP27X-DT CDKN2C JAK1 GOLIM4 RUMY4 NCAPD2
NEK7 TRIOBP IGF2-AS ANO2 TMEM278 CNGA3 CTAG1B SLC30A3 PARVA PLXNC1 IL36G PRMT2IP FAM131C TLK1 NBEAL2 NEK2 HLA-DPA1 C17orf107 DEFB115 CALCA CYB5R3 CUEDC1 GINS4 CCDC8 PGM5
NMRK2 LOC730101 ABHD3 SIGMAR1 PROX1 SNX33 NAT2 PRR21 RBPMS2 AMOT UCN2 SLURP1 OR9G9 ACSM3 GRAMD1C LGALS3BP SEPHS1P4 SLC25A21-AS1 MYBPC2 SUOX LINC00687 KPNA4 ALPL FOXO1 BCL2L12
GEMIN7 ASCL5 DEFB124 SUCLG2 HSD3B7 STON1 TARS2 INHBE EGFR SGO2 AQP4-AS1 SCAF1 LOC124685 CAPN6 CDC20 DARS2 PLP1 PLPP3 LOC392352 SMOC2 WFDC12 MRPS34 RHPN1-AS1 DEFB103B DISC1
NR2F1 NAA10 RSPH3 ZMAT3 HIF3A PGAP2 PAX8-AS1 BMP3 TRIM77 ANP32A-IT1 CA5A LAMP2 FLJ21408 PZP IQCK FLNB LCE1C RAB36 GCH1 THBS2 ARHGEF15 APOOL H2AC19 NSUN4 XIRP2
KRTAP5-AS1 MORN5 NPRL3 NSUN5 REC8 FLOT2 ARHGEF26 UNC93B5 YAP1 TXNRD3 SHFL HEPACAM DDX11 WWP1 LOC100270746 GJA8 PPP1R42 LOC100288560 PTGER4P2-CDK2AP2P2 NAGS FAM47C STAP2 KCNN3 INSIG1 SLC6A8
TNRC6B IL18BP ZNF396 NEK6 POFUT1 NECTIN2 ALG1L1P PRSS3P2 FOXE3 CD300LB DOK1 TMEM267 CASQ1 NOG PTMS FLJ20712 DIPK2A FST NLGN4X C21orf58 LOC220077 CCL19 FERD3L TUSC1 COQ7
SCHIP1 GRPEL2 CELSR2 PPIAP26 NHS LINGO4
